GO term: SUMO binding
Species: Sus scrofa
Database: Gene Ontology annotations
Description: Binding to the small ubiquitin-like protein SUMO.
Identifier: GO:0032183
Parent terms: is a ubiquitin-like protein binding
Child terms with annotated genes: SUMO polymer binding (2)
Aspect: molecular function
Evidence codes: IBA biological aspect of ancestor; IEA electronic annotation

Genes annotated directly (3):
- USPL1 (ubiquitin specific peptidase like 1): enables, IEA; IBA
- USP25 (ubiquitin specific peptidase 25): enables, IBA; IEA
- CBX4 (chromobox 4): enables, IBA; IEA

Genes annotated directly: enables, IEA (6):
HERC2, HABP4, PELP1, TDG, SERBP1, PML

Further genes annotated to more specific terms (2):
RNF4, SOBP
